CD4-positive, CD25-positive, alpha-beta regulatory T cell lineage commitment
Sus scrofa, Gene Ontology annotations

The process in which a CD4-positive, alpha-beta T cell becomes committed to becoming a CD4-positive, CD25-positive, alpha-beta regulatory T cell.

Identifier: GO:0002362
Synonyms: CD4-positive, CD25-positive, alpha-beta regulatory T lymphocyte lineage commitment; CD4-positive, CD25-positive, alpha-beta regulatory T-cell lineage commitment; CD4-positive, CD25-positive, alpha-beta regulatory T-lymphocyte lineage commitment
Parent terms: is a CD4-positive, alpha-beta T cell lineage commitment; part of CD4-positive, CD25-positive, alpha-beta regulatory T cell differentiation
Aspect: biological process
Evidence codes: IEA electronic annotation

Genes annotated directly (1):
- TOX (thymocyte selection associated high mobility group box): involved in, IEA
